Regulator: BCL11A (BCL11 transcription factor A)
Species: Homo sapiens
Database: RegNetwork

Targets (457):
CAPS, SNORD26, STX5, DLK2, KRTDAP, SAMSN1, FANCA, B3GALT2, EGR1, ALOX5AP, EBI3, TMEM79, HLA-DMB, SNX16, SEMA3E, SPIB, AGR3, MALAT1, PTHLH, ZGRF1, KRT6A, KRT17, TLR10, ZFP36, MAD1L1,
CD68, TMEM164, PRNP, MYO1B, ZNF718, IQCE, RHOH, LAPTM5, ZNF595, MFAP3L, EPS15L1, CSF2, PALLD, RCC1, CCNK, TLR1, PSMB9, COL1A2, ASTL, BCAS1, IL4I1, MS4A1, FUT3, AMZ1, CORO1A,
IL12RB1, MTRNR2L8, DUSP2, NR2F1, TFPI2, BCAS4, PPM1K, RAPGEFL1, PKP1, MTRNR2L1, CITED2, SEC22B, GSDMA, CCL3, C12orf57, LSR, GFI1, AQP3, RUBCNL, SLC13A3, MYOG, KRT5, NNMT, NPNT, TSPAN14,
H4C2, HLA-DQB1, MSX2, RASAL3, ADORA1, DARS1, LAD1, CYTIP, CEACAM6, TP53AIP1, PPP2CB, ARPC1A, FLG, ACTB, ANXA3, FGFBP1, HOXC6, MZT2B, GCSAM, RBM25, ITGB4, ADGRG5, PMF1, ITGAL, SBSN,
NAPSA, BLK, IFIT1, FANK1, CCDC28B, SNORD28, MPEG1, SORL1, CARINH, CRCT1, TLR6, PGCKA1, RPL7, ID1, ADGRF1, GATA3, CALML5, MYH14, KRT31, SHOX, SERPINB10, LAMA3, SULT1A4, IKZF3, GPR18,
LGALS7, SERPINB5, KRT14, CHD6, WDR74, HLA-DRB1, NECTIN4, SLC16A14, HCST, MAP1LC3B2, UPK3BL1, NEAT1, MTRNR2L2, FAHD2B, KLC3, HLA-DPA1, C19orf33, NEK6, PRR15L, FRMD6, HLA-DPB1, GATA1, STX17, UNC45B, RECQL5,
PSTPIP1, SERPINB2, GPR132, FMN1, KCNJ6, ASCL1, EHF, PPFIA4, SNORD27, XG, ADTRP, KLK8, THBS1, H1-3, PLEKHA6, LAT, SCIMP, IRF2, IRF4, DSC2, GPR183, FABP6, P2RY10, RSPH1, CDH11,
IFI27, GFRA1, SASH3, KRT18, CEACAM21, HLA-DQA2, CA2, SCEL, CDK15, ZFP36L1, A2ML1, ANKRD30BL, CALML3, GNPDA2, IL1R2, GCLC, KSR1, RHD, AFTPH, IL23R, LY86, SDR42E1, KRT13, LZTFL1, CD44,
FGD2, PDE5A, CDKL1, TGM1, AFAP1L2, PERP, STAP1, GRAP2, APBB1IP, PRUNE2, IL20RB, TANC2, CD70, SRCAP, ZC3H7A, CCR7, CACNA1E, TNS4, KLF6, MSH3, LYPD6B, ARHGAP32, LINC01588, GPR55, ARHGAP27,
PYGL, PADI2, CCN1, IRAG2, TLR7, C16orf54, TNS1, PARD6B, RFTN1, CALCR, HLA-DQA1, GRIA1, THSD4, ALDH3B2, ST6GALNAC2, RCL1, OFD1, ZNF365, GJB4, HLA-DMA, FERMT1, ANO1, KRT16, SULT2B1, OPTN,
IL1RN, CSK, LARP7, DSC1, TRPM4, APLP2, PROM2, GSC, C1orf116, CD79B, ATP13A4, HEPHL1, P2RY11, PLEK, TSPOAP1, CRYZL1, LPXN, HCAR2, TSPO, IRF5, RNU12, SERPINB7, LYPD3, KRT75, LINC00515,
RUNX3, KIAA0930, CYB561, MLPH, PPM1D, SGPP2, TRAPPC2L, NR2F2, PPP1R13B, GPR87, ST3GAL1, NUCLEOLIN, DMRT2, FCER2, GPR15LG, CPNE5, LTB4R2, GRHL3, NIBAN3, ZCCHC7, SERINC2, ALS2CL, RDX, CYB561A3, POU2F2,
CEACAM5, WWOX, GNA15, UBE2G1, TMEM119, SERPINB3, TMEM150C, CYP1B1, P2RY2, CD59, AGR2, IGFL1, LITAF, UBC, DUOXA1, SMARCE1, TRAF3, SNHG3, NBN, FMOD, PRMT1, JUP, CD79A, LAMP1, BCL2A1,
DMKN, SLC2A5, ALOX15B, MEF2C, PLEKHS1, APP, KRT19, ITGAX, KRT15, SLC35D4, ADGRF4, PGK1, TNFRSF17, UPK1B, TSPAN12, TRAF1, PTPN6, ETFB, SNHG1, EIF4A2, DHFR, POLDIP3, IL21R, CFLAR, PFN2,
ZNF750, NEB, LINC01845, CD37, LAMC2, HMSD, CEP15, RND3, CLNK, CRYBG1, RAB38, MYBPH, FXYD3, CCDC102A, FREM2, SPN, MYL2, GJB5, DENND1C, ICOS, TINAGL1, NCAM1, PDE4DIP, LSP1, PTMA,
DEGS2, CACNG4, DUOX1, SNORD25, LIPG, DSG3, SERPINB13, NCOA3, H3C6, KRT6C, ITGB7, SP140, HVCN1, ICAM3, CCDC50, TNFRSF13B, CD19, BHLHE40, CNFN, HOXC5, KRT222, MMP10, IL16, H2BC5, BTLA,
SNORD22, CIITA, LYPD5, LDHA, TDRD1, EEF1A1, EVL, LIMK2, YAP1, DSG1, ST14, CAPG, KISS1, LCP1, FUT8, KRT4, CASP14, LGALS7B, HSH2D, INPP4B, HLA-DRA, NBPF1, CRTAM, APOBEC3H, H4C6,
DDX17, STARD13, CXCR1, CELF2, VGLL1, H4C5, PRRX1, IVL, FAT1, TPD52, NLE1, DUSP22, CD74, LDLRAD4, ROCK1P1, HERC5, PLCG2, TRIM69, NKG7, RNU11, IRX4, IL7, GJB3, CLLU1, GPR65,
LAMA2, PLA1A, KRT1, PTPRC, SERPINE2, CTU2, IGFL3
